Relations of Homo sapiens MATN4 in MSigDB transcription factor motif sets, through Pathway Commons

MATN4 has its expression controlled by DBP; FOXA1; STAT3; TCF3.